Gene list: PTP4A2
Species: Homo sapiens
Database: Harmonizome dataset Pathway Commons Protein-Protein Interactions
Description: protein tyrosine phosphatase type IVA, member 2. The protein encoded by this gene belongs to a small class of the protein tyrosine phosphatase (PTP) family. PTPs are cell signaling molecules that play regulatory roles in a variety of cellular processes. PTPs in this class contain a protein tyrosine phosphatase catalytic domain and a characteristic C-terminal prenylation motif. This PTP has been shown to primarily associate with plasmic and endosomal membrane through its C-terminal prenylation. This PTP was found to interact with the beta-subunit of Rab geranylgeranyltransferase II (beta GGT II), and thus may function as a regulator of GGT II activity. Overexpression of this gene in mammalian cells conferred a transformed phenotype, which suggested its role in tumorigenesis. Alternatively spliced transcript variants have been described. Related pseudogenes exist on chromosomes 11, 12 and 17. [provided by RefSeq, Aug 2010] (NCBI Entrez Gene Database, 8073)
Link: http://www.ncbi.nlm.nih.gov/gene/8073
Set type: interacting protein
Association: protein-protein associations from low-throughput or high-throughput protein-protein interaction data
Measurement: association by data aggregation

Genes (89):
- ABCC3 (ATP binding cassette subfamily C member 3)
- ABHD16A (abhydrolase domain containing 16A, phospholipase)
- ACER3 (alkaline ceramidase 3)
- ACO2 (aconitase 2)
- ACTG1 (actin gamma 1)
- ACTG2 (actin gamma 2, smooth muscle)
- AGR2 (anterior gradient 2, protein disulphide isomerase family member)
- AIFM1 (apoptosis inducing factor mitochondria associated 1)
- ALDOA (aldolase, fructose-bisphosphate A)
- ANXA2 (annexin A2)
- ANXA6 (annexin A6)
- APRT (adenine phosphoribosyltransferase)
- ARAF (A-Raf proto-oncogene, serine/threonine kinase)
- ASS1 (argininosuccinate synthase 1)
- ATF7 (activating transcription factor 7)
- CAB39L (calcium binding protein 39 like)
- CAPN5 (calpain 5)
- CDK2 (cyclin dependent kinase 2)
- CDKN1A (cyclin dependent kinase inhibitor 1A)
- CKAP4 (cytoskeleton associated protein 4)
- CKB (creatine kinase B)
- CLIC1 (CLIC family member 1)
- CNNM3 (cyclin and CBS domain divalent metal cation transport mediator 3)
- CNNM4 (cyclin and CBS domain divalent metal cation transport mediator 4)
- COPA (coat protein complex I subunit alpha)
- CTSB (cathepsin B)
- CUTA (cutA divalent cation tolerance homolog)
- DDX47 (DEAD-box helicase 47)
- DES (desmin)
- EEF1G (eukaryotic translation elongation factor 1 gamma)
- EEF2 (eukaryotic translation elongation factor 2)
- EIF2A (eukaryotic translation initiation factor 2A)
- ELP6 (elongator acetyltransferase complex subunit 6)
- EPHB2 (EPH receptor B2)
- EXOC3 (exocyst complex component 3)
- FBXO32 (F-box protein 32)
- FCGBP (Fc gamma binding protein)
- FLNB (filamin B)
- FLNC (filamin C)
- FNTA (farnesyltransferase, CAAX box, subunit alpha)
- FNTB (farnesyltransferase, CAAX box, subunit beta)
- GABARAP (GABA type A receptor-associated protein)
- GSTP1 (glutathione S-transferase pi 1)
- HSD17B3 (hydroxysteroid 17-beta dehydrogenase 3)
- IGKC (immunoglobulin kappa constant)
- IL20RA (interleukin 20 receptor subunit alpha)
- LGALS4 (galectin 4)
- MAP2K6 (mitogen-activated protein kinase kinase 6)
- MLH1 (mutL homolog 1)
- MUC2 (mucin 2, oligomeric mucus/gel-forming)
- MYL6 (myosin light chain 6)
- NCF4 (neutrophil cytosolic factor 4)
- NDFIP2 (Nedd4 family interacting protein 2)
- NDRG1 (N-myc downstream regulated 1)
- NDUFS8 (NADH:ubiquinone oxidoreductase core subunit S8)
- NONO (non-POU domain containing octamer binding)
- NT5C3B (5'-nucleotidase, cytosolic IIIB)
- PARP12 (poly(ADP-ribose) polymerase family member 12)
- PARVA (parvin alpha)
- PLPP2 (phospholipid phosphatase 2)
- PMS2 (PMS1 homolog 2, mismatch repair system component)
- PTGDS (prostaglandin D2 synthase)
- PTP4A1 (protein tyrosine phosphatase 4A1)
- PTPRH (protein tyrosine phosphatase receptor type H)
- RABGGTB (Rab geranylgeranyltransferase subunit beta)
- RAD23B (RAD23 nucleotide excision repair protein B)
- RAPGEFL1 (Rap guanine nucleotide exchange factor like 1)
- RPS16 (ribosomal protein S16)
- RPS2 (ribosomal protein S2)
- RPS5 (ribosomal protein S5)
- RRBP1 (ribosome binding protein 1)
- SEC61A1 (SEC61 translocon subunit alpha 1)
- SELENBP1 (selenium binding protein 1)
- SERPINF1 (serpin family F member 1)
- SLC25A23 (solute carrier family 25 member 23)
- SPTAN1 (spectrin alpha, non-erythrocytic 1)
- SQSTM1 (sequestosome 1)
- STAP2 (signal transducing adaptor family member 2)
- TAGLN (transgelin)
- TMSB4X (thymosin beta 4 X-linked)
- TNFAIP8 (TNF alpha induced protein 8)
- TPRG1L (tumor protein p63 regulated 1 like)
- TRIM23 (tripartite motif containing 23)
- TXN2 (thioredoxin 2)
- UBC (ubiquitin C)
- USF2 (upstream transcription factor 2, c-fos interacting)
- VAMP8 (vesicle associated membrane protein 8)
- VPS51 (VPS51 subunit of GARP complex)
- ZER1 (zyg-11 related cell cycle regulator)
